# ZKSCAN8 (zinc finger with KRAB and SCAN domains 8) (part 1 of 2)

Organism: Homo sapiens
Source: TFLink, small- and large-scale evidence

Targets (5483):
A1BG, A1CF, A2M, AAAS, AADAT, AAGAB, AARS1, AARS2, AASDH, AATF, ABCA3, ABCA4, ABCA7, ABCB1, ABCB10, ABCB4, ABCB9, ABCC11, ABCC2, ABCC3, ABCC6, ABCD3, ABCD4, ABCE1, ABCF1,
ABHD10, ABHD12, ABHD13, ABHD14A, ABHD14A-ACY1, ABHD14B, ABHD16A, ABHD18, ABHD3, ABHD5, ABHD6, ABHD8, ABI1, ABI2, ABITRAM, ABLIM1, ABR, ABT1, ABTB2, ABTB3, ACAA1, ACACA, ACAD10, ACAD8, ACADM,
ACAP3, ACAT1, ACBD4, ACBD5, ACER2, ACIN1, ACKR2, ACLY, ACO2, ACOT13, ACOT2, ACOT7, ACOT8, ACOX2, ACOX3, ACP2, ACP3, ACP6, ACSF2, ACSF3, ACSL3, ACSL4, ACSL5, ACSL6, ACSM1,
ACSM2B, ACSM5, ACTA2, ACTB, ACTG1, ACTL6B, ACTMAP, ACTR1A, ACTR6, ACVR1, ACYP2, ADAM10, ADAM15, ADAM28, ADAMTS17, ADAMTSL5, ADAP2, ADAR, ADAT2, ADCK1, ADCY7, ADCY9, ADD3, ADGRA3, ADGRB3,
ADGRG6, ADGRG7, ADGRL1, ADH4, ADH5, ADH6, ADNP, ADPGK, ADPRHL1, ADRA1A, ADRA1D, ADRA2A, ADRM1, ADSL, ADSS1, AEN, AFF1, AFF4, AFP, AGAP1, AGAP3, AGBL2, AGFG1, AGFG2, AGK,
AGMAT, AGO1, AGO2, AGPAT1, AGPAT3, AGPAT5, AGPS, AGT, AGXT, AHCYL1, AHI1, AHNAK, AHSA1, AHSG, AIDA, AIFM2, AIG1, AIMP2, AJUBA, AK2, AK3, AK4, AKAP11, AKAP13, AKAP17A,
AKAP19, AKAP8, AKAP8L, AKIRIN1, AKIRIN2, AKR1A1, AKR1C1, AKR1D1, AKR1E2, AKR7A2, AKT1S1, ALAD, ALAS1, ALB, ALCAM, ALDH18A1, ALDH1A2, ALDH2, ALDH3A2, ALDH3B1, ALDH7A1, ALDH9A1, ALDOA, ALDOC, ALG1,
ALG10, ALG10B, ALG11, ALG13, ALG14, ALG2, ALG3, ALG5, ALG6, ALG8, ALKBH2, ALKBH3, ALKBH4, ALKBH5, ALKBH6, ALMS1, ALOX12B, ALOXE3, ALPK2, ALYREF, AMBP, AMBRA1, AMD1, AMDHD2, AMN1,
AMT, ANAPC10, ANAPC11, ANAPC13, ANAPC2, ANAPC4, ANAPC5, ANAPC7, ANGEL1, ANGPTL8, ANK2, ANKAR, ANKEF1, ANKLE2, ANKMY2, ANKRD1, ANKRD11, ANKRD13A, ANKRD16, ANKRD18B, ANKRD2, ANKRD20A4P, ANKRD23, ANKRD24, ANKRD34A,
ANKRD36, ANKRD36B, ANKRD39, ANKRD40, ANKRD46, ANKRD50, ANKRD54, ANKZF1, ANO10, ANO6, ANO8, ANO9, ANTKMT, ANXA2, ANXA2R, ANXA9, AOX1, AP1B1, AP1G2, AP2A2, AP2B1, AP3B1, AP3B2, AP3M2, AP3S2,
AP4B1, AP4E1, AP4M1, AP5S1, APBA3, APBB2, APEH, API5, APIP, APOA1, APOA2, APOA5, APOB, APOBEC3F, APOBEC3G, APOC2, APOC3, APOC4, APOE, APOH, APOL1, APOL2, APOOL, APP, APPBP2,
APPL2, AQP10, AQP6, AQP7, AQR, ARB2A, ARCN1, ARF3, ARF5, ARFGAP3, ARFGEF2, ARFRP1, ARGLU1, ARHGAP1, ARHGAP11A, ARHGAP11B, ARHGAP17, ARHGAP19, ARHGAP21, ARHGAP22, ARHGAP24, ARHGAP25, ARHGAP27, ARHGAP29, ARHGAP4,
ARHGAP40, ARHGAP45, ARHGAP5, ARHGDIA, ARHGEF1, ARHGEF10L, ARHGEF12, ARHGEF16, ARHGEF17, ARHGEF2, ARHGEF28, ARHGEF3, ARHGEF37, ARHGEF39, ARID1A, ARID1B, ARID2, ARID3A, ARID3B, ARID4A, ARID5A, ARID5B, ARIH1, ARK2N, ARL1,
ARL17A, ARL2BP, ARL5A, ARL6IP1, ARL6IP4, ARL6IP5, ARL6IP6, ARL8B, ARLN, ARMC12, ARMC2, ARMC5, ARMC7, ARMC8, ARMH4, ARNT, ARPC1A, ARPC4, ARPC4-TTLL3, ARPC5L, ARPP19, ARRB1, ARRDC2, ARSB, ARSF,
ARSG, ARSK, ART4, ARV1, ASAH1, ASB1, ASB3, ASB6, ASB7, ASCC2, ASDURF, ASF1A, ASF1B, ASGR1, ASGR2, ASH2L, ASMTL, ASNSD1, ASPH, ASPHD1, ASPSCR1, ASRGL1, ASTN2, ASXL1, ASXL2,
ATAD2, ATAD2B, ATAD3A, ATAD3B, ATAD5, ATAT1, ATF1, ATF4, ATF5, ATF6, ATF7-NPFF, ATF7IP2, ATG10, ATG13, ATG14, ATG16L1, ATG2A, ATG4B, ATG4C, ATG5, ATG9A, ATL1, ATL2, ATN1, ATOH8,
ATOSB, ATP11A, ATP13A1, ATP13A4, ATP1A1, ATP1B2, ATP1B3, ATP23, ATP2A2, ATP2C1, ATP5F1B, ATP5IF1, ATP5MC2, ATP5MC3, ATP5MJ, ATP5PD, ATP5PF, ATP6V0A1, ATP6V0C, ATP6V1A, ATP6V1B2, ATP6V1D, ATP6V1E2, ATP6V1G2, ATP6V1G2-DDX39B,
ATP6V1H, ATP7B, ATP8B3, ATP8B4, ATR, ATRAID, ATRIP, ATRN, ATRX, ATXN1L, ATXN2L, ATXN7, ATXN7L3, ATXN7L3B, AUNIP, AURKA, AURKAIP1, AURKB, AUTS2, AVIL, AVL9, AVPI1, AXIN2, AXL, AZGP1,
AZI2, B3GNT3, B4GALNT1, B4GALT2, B4GALT3, B4GALT4, B4GALT5, B4GALT6, B4GAT1, B9D1, BABAM1, BACE1, BAG3, BAG4, BAG5, BAG6, BAIAP2, BAIAP2L1, BANF1, BANP, BAP1, BARHL1, BATF2, BAZ1B, BAZ2A,
BAZ2B, BBLN, BBOF1, BBOX1, BBS1, BBS12, BBS7, BBS9, BCAM, BCAP29, BCAR1, BCAR3, BCAS1, BCAS3, BCAS4, BCAT1, BCAT2, BCCIP, BCDIN3D, BCKDHA, BCKDK, BCL10, BCL2L1, BCL2L11, BCL2L12,
BCL6, BCL7C, BCL9L, BCLAF1, BCOR, BDH2, BECN1, BEGAIN, BEND6, BET1L, BFAR, BFSP1, BHLHE40, BICD2, BICDL1, BICRA, BICRAL, BIRC5, BIRC6, BKGD, BLM, BLOC1S1, BLOC1S5, BLOC1S5-TXNDC5, BLOC1S6,
BLTP2, BLZF1, BMAL1, BMF, BMP1, BMP2K, BMPR1A, BMPR2, BMS1, BNIP1, BNIP2, BNIP3, BNIP3L, BOD1L1, BOLA1, BORCS7, BORCS7-ASMT, BPHL, BPIFB1, BPIFB2, BPNT1, BPNT2, BPTF, BRAP, BRAT1,
BRCA1, BRCA2, BRD1, BRD10, BRD2, BRD3OS, BRF2, BRI3, BRI3BP, BRIP1, BRME1, BRMS1, BROX, BRWD1, BSCL2, BSG, BST2, BTAF1, BTBD1, BTBD10, BTBD16, BTBD18, BTBD7, BTF3L4, BTG3,
BUD13, BUD31, BZW1, BZW2, C10orf143, C11orf24, C11orf65, C11orf68, C11orf71, C12orf57, C12orf76, C14orf93, C15orf40, C16orf46, C16orf95, C17orf100, C17orf113, C17orf75, C19orf12, C19orf38, C19orf44, C19orf53, C1D, C1orf174, C1orf35,
C1orf52, C1orf56, C1QL4, C1QTNF1, C1RL, C1S, C2, C21orf58, C2CD2, C2CD3, C2CD4A, C2orf42, C2orf68, C3, C3orf36, C4BPB, C4orf36, C4orf46, C5orf24, C5orf63, C6orf47, C6orf52, C6orf62, C6orf89, C7orf25,
C8A, C8B, C8G, C8orf76, C8orf82, C9orf40, CA11, CA14, CA5A, CA8, CAB39, CABLES1, CABLES2, CACNA2D4, CACNB3, CACNG2, CADM1, CADPS2, CAGE1, CALM1, CALM2, CALM3, CALR3, CAMK1, CAMK2B,
CAMK2D, CAMK2G, CAMKK2, CAMKMT, CAMLG, CAMSAP1, CAMSAP3, CAMTA1, CAMTA2, CANX, CAPG, CAPN10, CAPN15, CAPN5, CAPNS1, CAPS2, CAPZA1, CAPZA2, CARD10, CARD19, CARD8, CARHSP1, CARINH, CARMIL1, CARMIL2,
CARNMT1, CARS2, CASC3, CASD1, CASKIN2, CASP10, CASP2, CASP3, CASP4, CASP7, CASP8, CASTOR3P, CASZ1, CATIP, CATSPERG, CBFA2T2, CBLC, CBLN3, CBX2, CBX4, CBX5, CBX7, CBX8, CBY3, CC2D1A,
CCAR1, CCAR2, CCDC107, CCDC117, CCDC12, CCDC121, CCDC126, CCDC127, CCDC13, CCDC137, CCDC150, CCDC159, CCDC170, CCDC174, CCDC191, CCDC192, CCDC194, CCDC25, CCDC28A, CCDC28A-AS1, CCDC34, CCDC43, CCDC47, CCDC57, CCDC59,
CCDC63, CCDC83, CCDC86, CCDC88A, CCDC88B, CCDC9, CCDC9B, CCHCR1, CCL16, CCL20, CCN2, CCNB1, CCNB1IP1, CCNC, CCND3, CCNDBP1, CCNG1, CCNG2, CCNH, CCNI, CCNJL, CCNL1, CCNT2, CCNY, CCR10,
CCS, CCSAP, CCT4, CCT6A, CCT6B, CCT7, CCT8, CCZ1, CCZ1B, CD164, CD274, CD300LG, CD320, CD63, CD8A, CD99, CDAN1, CDC123, CDC16, CDC25C, CDC27, CDC37L1, CDC40, CDC42EP1, CDC42SE2,
CDC73, CDCA2, CDCA5, CDCP2, CDH24, CDHR2, CDIN1, CDIP1, CDK1, CDK11A, CDK11B, CDK12, CDK18, CDK19, CDK2AP1, CDK5RAP1, CDK5RAP2, CDK5RAP3, CDKAL1, CDKL1, CDKL4, CDKN1B, CDKN2C, CDPF1, CDR2,
CDS2, CDV3, CEBPA, CEBPB, CEBPD, CEBPZ, CELF1, CEMP1, CENPA, CENPB, CENPBD1P, CENPP, CENPQ, CENPS, CENPS-CORT, CENPT, CENPU, CENPW, CEP112, CEP126, CEP131, CEP164, CEP170, CEP170B, CEP250,
CEP290, CEP295, CEP350, CEP55, CEP57L1, CEP63, CEP76, CEP85, CEP95, CERCAM, CERS4, CERS5, CERS6, CES1, CES2, CES5A, CETN3, CFAP20, CFAP206, CFAP210, CFAP276, CFAP36, CFAP410, CFAP418, CFAP52,
CFAP54, CFAP74, CFAP96, CFAP97, CFDP1, CFI, CFL1, CFL2, CFLAR, CFP, CGRRF1, CHCHD10, CHCT1, CHD1L, CHD2, CHD6, CHD9, CHFR, CHID1, CHIT1, CHLSN, CHML, CHMP1A, CHMP3, CHMP7,
CHN2, CHODL, CHP1, CHPF, CHRNA4, CHST13, CHST15, CHST6, CHTOP, CHUK, CIAO3, CIAPIN1, CIB4, CIDEC, CINP, CIRBP, CISD3, CISH, CITED2, CITED4, CIZ1, CKAP5, CKLF, CKS2, CLASP1,
CLASP2, CLASRP, CLCN7, CLDN1, CLDN14, CLDN15, CLDN16, CLDN6, CLDN7, CLDND1, CLEC16A, CLGN, CLIC1, CLINT1, CLK1, CLK3, CLK4, CLN6, CLNS1A, CLOCK, CLPB, CLPTM1, CLPTM1L, CLPX, CLTC,
CLU, CLUH, CLUL1, CMC1, CMSS1, CMTM3, CMTR2, CNBD2, CNEP1R1, CNIH1, CNIH2, CNIH3, CNN3, CNNM3, CNNM4, CNOT1, CNOT2, CNOT6L, CNOT7, CNOT9, CNPPD1, CNPY2, CNPY4, CNTD1, CNTNAP1,
CNTNAP2, COA3, COA6, COA7, COA8, COASY, COG1, COG6, COG8, COIL, COL1A1, COL9A3, COLEC11, COMMD1, COMMD10, COMMD2, COMMD3, COMMD3-BMI1, COMMD4, COMMD5, COMMD7, COMT, COMTD1, COPB2, COPS2,
COPS4, COPS5, COPS6, COPS7B, COPS8, COPS9, COPZ1, COQ10A, COQ10B, COQ4, COQ5, COQ8B, COQ9, CORO1B, CORO1C, CORO2A, CORO7, CORO7-PAM16, COTL1, COX10, COX11, COX15, COX16, COX19, COX20,
COX5A, COX5B, COX6B1, COX6B2, COX7A2, COX7A2L, CP, CPB2, CPD, CPE, CPEB2, CPEB3, CPLX2, CPNE1, CPNE2, CPNE7, CPNE8, CPQ, CPSF1, CPSF2, CPSF3, CPSF4, CPSF6, CPT1A, CPT2,
CRBN, CREB3, CREB3L1, CREB3L2, CREB3L3, CREB3L4, CREBRF, CRELD1, CRELD2, CRIP1, CRIPT, CRISPLD2, CRKL, CRLF3, CRLS1, CRTAP, CRYBG3, CRYGC, CRYGS, CRYM, CRYZ, CRYZL1, CSAD, CSNK1A1, CSNK1D,
CSNK2B, CSPP1, CSRNP1, CST5, CSTF1, CSTF3, CSTPP1, CTDNEP1, CTDP1, CTDSP1, CTH, CTNNB1, CTNNBIP1, CTNNBL1, CTNND1, CTSA, CTSB, CTSC, CTSH, CTSV, CTU2, CTXN2, CUEDC1, CUEDC2, CUL3,
CUL4A, CUL5, CUL7, CUL9, CUTC, CUX1, CWC25, CWF19L1, CXADR, CXCL12, CXXC1, CXXC5, CYB561A3, CYB561D1, CYB5A, CYB5B, CYB5D1, CYB5R4, CYB5R5, CYCS, CYGB, CYLD, CYP1A1, CYP27A1, CYP2J2,
CYP2R1, CYP3A43, CYP46A1, CYP4F12, CYP4V2, CYP8B1, CYREN, CYRIB, CYTH1, DAAM1, DAB1, DAGLB, DALRD3, DAP3, DAPK2, DBF4B, DBNDD1, DBNDD2, DBNL, DBP, DCAF11, DCAF12, DCAF13, DCAF5, DCAF6,
DCAKD, DCBLD2, DCDC2, DCLK2, DCLRE1B, DCP1A, DCP2, DCPH1, DCTN1, DCTN2, DCTN4, DCTN5, DCTN6, DCTPP1, DCUN1D4, DDA1, DDB2, DDHD2, DDIT3, DDIT4, DDR1, DDX1, DDX18, DDX19A, DDX19B,
DDX23, DDX27, DDX39A, DDX39B, DDX41, DDX42, DDX46, DDX47, DDX5, DDX51, DDX54, DDX55, DEAF1, DECR2, DEF6, DEF8, DEGS1, DEK, DELE1, DENND10, DENND2B, DENND3, DENND4A, DENND4B, DENND4C,
DENND6A, DENND6B, DENR, DEPDC5, DEPP1, DESI2, DET1, DFFA, DGAT1, DGAT2, DGCR8, DGKA, DGKD, DGKG, DGKQ, DGUOK, DHCR24, DHFR, DHODH, DHPS, DHRS12, DHRS13, DHRS2, DHRS4L2, DHRSX,
DHX15, DHX16, DHX29, DHX30, DHX32, DHX33, DHX35, DHX38, DHX8, DIABLO, DIAPH1, DIDO1, DIO1, DIP2A, DIP2B, DIS3L2, DISC1, DIXDC1, DLAT, DLC1, DLGAP4, DLL3, DLST, DLX6, DMAC2,
DMAC2L, DMAP1, DMGDH, DMKN, DMTF1, DMTN, DNAAF1, DNAAF11, DNAAF19, DNAAF3, DNAAF5, DNAH14, DNAJA3, DNAJB1, DNAJB11, DNAJB12, DNAJB13, DNAJB2, DNAJB4, DNAJC1, DNAJC11, DNAJC12, DNAJC14, DNAJC19, DNAJC2,
DNAJC24, DNAJC25, DNAJC25-GNG10, DNAJC27, DNAJC3, DNAJC4, DNAJC5, DNAJC7, DNAJC8, DNER, DNLZ, DNM1, DNM1L, DNM2, DNMT3A, DNMT3B, DNPEP, DNPH1, DNTTIP1, DOCK4, DOCK6, DOLK, DOLPP1, DONSON, DORIP1,
DOT1L, DPCD, DPF2, DPH1, DPH3, DPH5, DPH7, DPP9, DPY19L1, DPY19L3, DPY19L4, DPY30, DQX1, DR1, DRAP1, DRC4, DRC7, DRD3, DRG1, DRG2, DSC2, DSCC1, DSP, DST, DSTYK,
DTD2, DTWD1, DTWD2, DTX4, DUS1L, DUS2, DUSP1, DUSP10, DUSP16, DUSP3, DUSP6, DUSP9, DUT, DXO, DYM, DYNC1H1, DYNC1I2, DYNC1LI1, DYNC2H1, DYNLL1, DYNLRB2, DYNLT2, DYNLT2B, DYRK4, E2F1,
E2F3, E2F6, E4F1, EAF2, EAPP, EARS2, EBPL, ECH1, ECHDC1, ECHDC2, ECI1, EDC4, EDEM2, EED, EEF1A1, EEF1AKMT2, EEF1B2, EEF1G, EEF2, EEF2K, EEFSEC, EEIG1, EEIG2, EEPD1, EFCAB13,
EFCAB14, EFEMP2, EFHD1, EFL1, EFNA1, EFNA3, EFNA4, EFNB1, EFTUD2, EGLN2, EGLN3, EHD1, EHD4, EHHADH, EHMT1, EHMT2, EIF1AD, EIF1AY, EIF2A, EIF2AK4, EIF2B1, EIF2B2, EIF2B3, EIF2B4, EIF2B5,
EIF2D, EIF2S1, EIF2S2, EIF3B, EIF3F, EIF3G, EIF3J, EIF3L, EIF4A1, EIF4A2, EIF4E, EIF4E3, EIF4ENIF1, EIF4G2, EIF5, EIF5A2, EIF5B, EIPR1, ELANE, ELAPOR1, ELAVL1, ELF1, ELK3, ELL, ELL2,
ELMO1, ELMOD3, ELOA, ELOVL2, ELOVL3, ELOVL6, ELOVL7, ELP1, ELP2, ELP5, ELP6, EMC1, EMC3, EMC4, EMC7, EME1, EME2, EMILIN2, EML2, EMSY, EMX1, ENC1, ENDOG, ENKD1, ENO1,
ENO3, ENOSF1, ENPP3, ENTPD5, ENTPD6, ENTPD7, ENTPD8, ENTREP3, EOGT, EP300, EP400P1, EPB41L2, EPB41L4B, EPB41L5, EPCAM, EPDR1, EPHA1, EPHA2, EPHB1, EPHB3, EPHX1, EPHX2, EPM2A, EPO, EPOR,
EPRS1, EPS8, EPS8L2, EPS8L3, ERAP1, ERAP2, ERBB2, ERBB3, ERBIN, ERCC1, ERCC4, ERCC6L2, ERG28, ERGIC2, ERH, ERI1, ERI2, ERLEC1, ERLIN2, ERMARD, ERMP1, ERN1, ERP44, ERV3-1, ESCO1,
ESF1, ESPN, ESRRA, ESYT1, ESYT2, ESYT3, ETAA1, ETFA, ETFBKMT, ETFDH, ETHE1, ETNK1, ETS2, ETV4, ETV6, EVA1A, EVA1B, EVL, EXD1, EXD3, EXOC2, EXOC3L1, EXOC3L4, EXOC7, EXOG,
EXOSC2, EXOSC3, EXOSC5, EXOSC6, EXOSC8, EXOSC9, EXT1, EXTL3, EYS, EZH1, EZH2, EZR, F10, F11, F2, F2RL1, F7, FAABTP, FAAH, FAAH2, FAAP100, FAAP20, FABP1, FADS1, FAH,
FAHD1, FAHD2A, FAM107B, FAM110A, FAM117B, FAM131A, FAM133B, FAM135B, FAM13A, FAM13B, FAM162A, FAM169A, FAM174A, FAM177A1, FAM181A, FAM185A, FAM186A, FAM187A, FAM20C, FAM216A, FAM220A, FAM222A, FAM227B, FAM228B, FAM234B,
FAM43A, FAM47E, FAM53C, FAM76B, FAM86C1P, FAM8A1, FAN1, FANCC, FANCE, FANCG, FANCI, FANK1, FARP1, FARSA, FARSB, FASTK, FASTKD1, FASTKD2, FASTKD3, FASTKD5, FAT1, FBF1, FBH1, FBL, FBLL1,
FBLN1, FBRS, FBXL12, FBXL17, FBXL18, FBXL4, FBXL5, FBXL9P, FBXO15, FBXO16, FBXO21, FBXO22, FBXO24, FBXO25, FBXO30, FBXO31, FBXO34, FBXO36, FBXO38, FBXO43, FBXO46, FBXO9, FBXW2, FBXW5, FBXW7,
FCGRT, FCHO1, FCHSD2, FCSK, FDPS, FDX2, FDXR, FEM1B, FER, FGA, FGD4, FGD6, FGF11, FGF21, FGFR4, FGG, FGGY, FGL1, FHAD1, FHIT, FHL3, FIBP, FICD, FILIP1L, FIS1,
FITM2, FIZ1, FKBP15, FKBP1A, FKBP7, FKBP8, FKBP9, FKBPL, FKSG59, FKTN, FLAD1, FLII, FLNA, FLNB, FLOT1, FLT3LG, FLVCR2, FMC1, FMNL3, FMO5, FN1, FN3K, FN3KRP, FNBP1, FNBP4,
FNDC3B, FNIP2, FNTA, FNTB, FOSB, FOSL2, FOXA1, FOXA3, FOXJ3, FOXN2, FOXN3, FOXO1, FOXO3, FOXQ1, FPGS, FPR1, FRA10AC1, FRAT2, FRG1, FRS2, FRS3, FRY, FRYL, FSD1, FSD1L,
FSIP2, FSTL3, FTCD, FTCDNL1, FTH1, FTL, FTSJ3, FUBP3, FUT1, FUT3, FUT5, FUT8, FUZ, FXN, FYCO1, FYN, FZD1, FZD5, FZR1, G2E3, G6PC1, G6PC3, G6PD, GAA, GAB1,
GABARAPL1, GABARAPL2, GABPA, GABRE, GADD45A, GADD45B, GALK2, GALM, GALNT11, GALNT4, GALT, GAMT, GAN, GANAB, GARRE1, GARS1, GART, GAS2, GAS2L1, GASK1B, GATA4, GATAD2A, GATAD2B, GATC, GBA1,
GBP2, GCAT, GCC1, GCH1, GCLC, GCLM, GCNT2, GCNT3, GDAP1L1, GDF15, GDF5, GDF9, GDI2, GDPD1, GDPD3, GEMIN6, GEMIN7, GEN1, GET1, GET3, GFAP, GFER, GFI1, GFM1, GFM2,
GGA1, GGA2, GGACT, GGCX, GGNBP2, GGT1, GHRL, GIN1, GINM1, GINS3, GIPC1, GIPC2, GIT1, GK5, GLB1, GLB1L, GLCE, GLG1, GLIS2, GLO1, GLOD4, GLOD5, GLRA1, GLRX3, GLS2,
GLTPD2, GLUD1, GLUL, GLYCTK, GLYR1, GMEB1, GMFB, GMPR2, GMPS, GNA12, GNA13, GNAI2, GNAL, GNAQ, GNAS, GNB1, GNB1L, GNB5, GNG4, GNL1, GNL3, GNPNAT1, GOLGA2, GOLGA3, GOLGA5,
GOLGA7B, GOLGA8B, GON4L, GON7, GORASP2, GOSR1, GOSR2, GOT1, GOT2, GPAA1, GPANK1, GPAT4, GPATCH2, GPATCH8, GPBP1L1, GPC6, GPCPD1, GPER1, GPHRA, GPHRB, GPI, GPN1, GPN3, GPNMB, GPR107,
GPR108, GPR158, GPR35, GPR39, GPR6, GPRC5B, GPRC5C, GPS2, GPT2, GPX4, GRAMD2B, GRAMD4, GRB2, GREB1, GRIA2, GRIFIN, GRIK4, GRIN3B, GRINA, GRK2, GRK3, GRK4, GRK6, GRM1, GRM2,
GRN, GRPEL1, GRPEL2, GRSF1, GSAP, GSDMD, GSDME, GSE1, GSPT1, GSTA4, GSTCD, GSTK1, GSTM3, GSTO1, GSTO2, GTF2A1, GTF2B, GTF2E1, GTF2F1, GTF2F2, GTF2H1, GTF2H3, GTF2I, GTF3C1, GTF3C3,
GTF3C5, GTF3C6, GTPBP10, GTPBP3, GTPBP4, GTPBP8, GUCD1, GUSB, GVQW3, GYG1, GYPE, H1-10, H2AC11, H2AC21, H2AC6, H2AZ1, H2BC13, H2BC17, H2BC4, H3-3A, H3C1, H4C1, H6PD, HAAO, HABP4,
HACD2, HACE1, HACL1, HACL2, HAGH, HAL, HAPSTR1, HARBI1, HARS1, HARS2, HAUS2, HAUS3, HAUS5, HAUS8, HAVCR1, HAX1, HBS1L, HDAC1, HDAC10, HDAC4, HDAC5, HDAC7, HDDC3, HDGF, HDHD3,
HDIP1, HDLBP, HEATR1, HEATR3, HEATR5A, HEBP2, HECTD1, HECTD4, HELQ, HEMK1, HEMK2, HERPUD1, HES1, HES6, HEXA, HEXIM1, HEY2, HFE, HGD, HGH1, HGSNAT, HHATL, HHEX, HIBCH, HIC1,
HIF1A, HIF1AN, HIGD1A, HIKESHI, HINT1, HINT3, HIP1, HIPK3, HIRA, HIRIP3, HIVEP1, HIVEP2, HJV, HK2, HLA-DMA, HLCS, HLF, HLTF, HMBS, HMG20A, HMG20B, HMGA1, HMGA2, HMGB1, HMGB2,
HMGCR, HMGCS1, HMGN4, HMGXB3, HMGXB4, HNF1A, HNF4A, HNF4G, HNMT, HNRNPA1, HNRNPAB, HNRNPD, HNRNPDL, HNRNPF, HNRNPH3, HNRNPL, HNRNPLL, HNRNPM, HNRNPR, HNRNPU, HNRNPUL1, HOMER3, HOOK1, HOXA13, HOXA4,
HOXC10, HPCAL1, HPD, HPN, HPR, HPS1, HPS4, HPS5, HPS6, HPX, HRCT1, HRH3, HROB, HS3ST2, HS3ST3B1, HS6ST1, HSD11B1L, HSD17B11, HSD17B12, HSD17B14, HSD17B2, HSD17B4, HSD3B7, HSF2, HSF2BP,
HSF4, HSP90AA1, HSP90AB1, HSP90B1, HSPA13, HSPA1A, HSPA1B, HSPA1L, HSPA2, HSPA4, HSPA4L, HSPA5, HSPA9, HSPB1, HSPB6, HSPBAP1, HSPD1, HSPE1, HSPE1-MOB4, HSPH1, HTD2, HTR5A, HUS1, HYAL3, HYCC2,
HYOU1, HYPK, IARS1, ICA1L, ICAM1, ICE1, ICE2, ID1, ID2, ID3, IDH1, IDH3G, IDUA, IER2, IER3, IER3IP1, IER5, IER5L, IFI30, IFI6, IFITM2, IFNAR1, IFRD1, IFT122, IFT140,
IFT172, IFT20, IFT22, IFT38, IFT56, IFT70B, IFT74, IFT88, IFTAP, IGDCC3, IGDCC4, IGF1R, IGF2, IGF2BP1, IGF2BP2, IGF2BP3, IGF2R, IGFBP3, IGFL4, IGHMBP2, IGSF1, IKZF3, IKZF4, IL11RA, IL12RB1,
IL17RC, IL17RD, IL18R1, IL1R1, IL1RN, IL40, IL4I1, IL4R, IL5, IL6R, ILF2, ILF3, ILK, IMMT, IMP3, IMPA1, INAVA, INCA1, ING1, INHBE, INKA1, INKA2, INO80B, INO80B-WBP1, INO80E,
INPPL1, INSR, INTS1, INTS10, INTS12, INTS14, INTS2, INTS5, INTS6, IP6K2, IPO4, IPO5, IPO7, IPO8, IPPK, IQCB1, IQCE, IQCH, IQGAP2, IQGAP3, IQSEC1, IREB2, IRF1, IRF2, IRF2BP1,
IRF2BPL, IRF3, IRF9, IRS1, ISG20, ISG20L2, ISL2, ISLR2, ISOC1, ISOC2, IST1, ITGA1, ITGA3, ITGA7, ITGAL, ITGAV, ITGB1, ITGB1BP1, ITGB2, ITGB5, ITIH2, ITIH4, ITM2B, ITPRID2, ITPRIP,
ITSN1, ITSN2, IVD, IVNS1ABP, IZUMO4, JADE1, JAG1, JAK3, JKAMP, JMJD1C, JMJD4, JPT1, JRK, JUNB, JUND, JUP, KALRN, KANK1, KANK2, KANK3, KANSL1, KANSL1L, KANSL2, KANSL3, KANTR,
KAT14, KAT5, KAT6A, KAT6B, KAT8, KATNA1, KATNIP, KAZALD1, KBTBD4, KBTBD7, KCNB1, KCNG1, KCNG3, KCNH6, KCNJ11, KCNK12, KCTD10, KCTD11, KCTD13, KCTD14, KCTD2, KCTD3, KCTD5, KCTD8, KCTD9,
KDF1, KDM1A, KDM2A, KDM3A, KDM3B, KDM4A, KDM4B, KDM6A, KDM7A, KDSR, KEAP1, KHK, KHNYN, KIAA0232, KIAA0319L, KIAA0513, KIAA0753, KIAA0825, KIAA1191, KIAA1217, KIAA1586, KIAA1671, KIAA1958, KIF11, KIF16B,
KIF18A, KIF1C, KIF22, KIF23, KIF2A, KIF2C, KIFBP, KIFC1, KIFC3, KIRREL3, KLB, KLC1, KLC2, KLC4, KLF11, KLF13, KLF6, KLHDC1, KLHDC2, KLHDC8B, KLHL12, KLHL20, KLHL21, KLHL22, KLHL23,
KLHL27, KLHL28, KLHL36, KLHL38, KLHL7, KLLN, KMT2C, KMT2E, KNL1, KNSTRN, KPNA1, KPNA2, KPNA3, KPNA5, KPNA6, KPNA7, KPNB1, KRABD2, KRAS, KRCC1, KRI1, KRR1, KRT7, KRT8, KRTAP3-1,
KRTCAP2, KSR1, KTI12, KXD1, KYAT1, KYAT3, L2HGDH, L3HYPDH, L3MBTL1, LACTB2, LAIR1, LAMP1, LAMTOR3, LAMTOR4, LANCL2, LAP3, LAPTM4B, LARGE1, LARP4, LARP7, LARS2, LASP1, LATS2, LCN15, LCN8,
LCORL, LDAH, LDB1, LDHA, LDLR, LDLRAD4, LEMD2, LEMD3, LETM1, LFNG, LGALS8, LGI4, LGR4, LGR5, LHFPL5, LIAS, LIG4, LIMA1, LIMS1, LIN54, LIN7C, LINS1, LIPT1, LIPT2, LLGL2,
LMAN1, LMF1, LMNA, LMNTD2, LMO7, LNP1, LONRF1, LOX, LOXL4, LPAR6, LPCAT1, LPCAT3, LPIN2, LPIN3, LPXN, LRATD2, LRBA, LRCH4, LRG1, LRIF1, LRIG1, LRIG2, LRMDA, LRP1, LRP11,
LRP12, LRP3, LRP6, LRPAP1, LRPPRC, LRR1, LRRC1, LRRC28, LRRC37A3, LRRC37B, LRRC40, LRRC41, LRRC47, LRRC57, LRRC59, LRRC71, LRRC75B, LRRC8A, LRRC8B, LRRC8E, LRWD1, LSAMP, LSM1, LSM11, LSM14B,
LSM2, LSM4, LSM5, LSM6, LTA4H, LTAP1, LTBP1, LTBP4, LTBR, LTN1, LTO1, LTV1, LUC7L, LUC7L2, LURAP1, LURAP1L, LYAR, LYPLA2, LYSMD1, LYSMD3, LYST, LZTR1, MAB21L3, MAB21L4, MACF1,
MACROD1, MAD1L1, MAD2L2, MADCAM1, MADD, MAEA, MAF, MAF1, MAFA, MAFB, MAFF, MAFG, MAFK, MAG, MAGEF1, MAGOH, MAGOHB, MALSU1, MALT1, MAMDC2, MAML2, MAML3, MAN1A1, MAN2A1, MAN2A2,
MAN2C1, MANBAL, MANF, MAOA, MAP1LC3B, MAP1S, MAP2, MAP2K1, MAP2K2, MAP2K3, MAP3K13, MAP3K14, MAP3K2, MAP3K3, MAP3K4, MAP3K8, MAP3K9, MAP4, MAP4K3, MAP4K4, MAP4K5, MAP7, MAPK11, MAPK13, MAPK14,
MAPK1IP1L, MAPK6, MAPK7, MAPK8IP1, MAPK8IP2, MAPK8IP3, MAPKAP1, MAPKAPK3, MAPKBP1, MAPRE2, MARCHF2, MARCHF4, MARCHF5, MARCHF6, MARCHF7, MARCHF8, MARCKS, MARF1, MARK4, MARS1, MASP1, MASP2, MAST1, MAST2, MAST3,
MASTL, MATCAP1, MATK, MATR3, MAVS, MAX, MAZ, MB, MBD1, MBD2, MBD3, MBD4, MBD6, MBIP, MBL2, MBNL1, MBNL3, MBOAT7, MBTPS1, MBTPS2, MC5R, MCAM, MCAT, MCM10, MCM2,
MCM3AP, MCM4, MCM7, MCM8, MCM9, MCMBP, MCOLN1, MCRIP2, MCU, MDH1, MDH1B, MDM2, MDM4, MDN1, MDP1, MEAK7, MED1, MED12L, MED13, MED15, MED21, MED22, MED23, MED24, MED25,
MED31, MED4, MEGF8, MEMO1, MERTK, MESD, MEST, METAP1, METAP1D, METAP2, METTL14, METTL15, METTL16, METTL25, METTL2A, METTL2B, METTL3, METTL4, METTL5, METTL9, MEX3C, MFAP3L, MFF, MFSD11, MFSD8,
MGA, MGAT5, MGAT5B, MGME1, MGRN1, MGST2, MIA2, MIA3, MIB1, MICAL1, MICAL3, MICALL2, MICU2, MIDEAS, MIDN, MIEF2, MIEN1, MIF4GD, MIGA1, MIGA2, MINDY1, MINDY3, MINK1, MIOS, MIS18BP1,
MISFA, MISO1, MISP3, MITD1, MIX23, MKKS, MKLN1, MKRN1, MLEC, MLF2, MLKL, MLLT1, MLLT6, MLST8, MLYCD, MMP11, MMP15, MMP17, MMS19, MMUT, MNAT1, MNMIP1, MOB3A, MOB3C, MOB4,
MOCOS, MOGAT3, MOGS, MOK, MON1A, MON1B, MORC3, MORF4L1, MOSPD3, MOV10, MPC2, MPG, MPND, MPRIP, MPST, MRFAP1, MRFAP1L1, MRI1, MRM1, MRM2, MRM3, MRO, MRPL11, MRPL12, MRPL13,
MRPL14, MRPL15, MRPL16, MRPL18, MRPL2, MRPL21, MRPL24, MRPL27, MRPL28, MRPL3, MRPL30, MRPL34, MRPL35, MRPL36, MRPL37, MRPL38, MRPL39, MRPL4, MRPL40, MRPL41, MRPL42, MRPL43, MRPL44, MRPL45, MRPL46,
MRPL48, MRPL51, MRPL52, MRPL53, MRPL54, MRPL58, MRPL9, MRPS10, MRPS12, MRPS14, MRPS15, MRPS16, MRPS18A, MRPS18C, MRPS2, MRPS23, MRPS27, MRPS31, MRPS33, MRPS34, MRRF, MRTO4, MSH3, MSH5, MSI2,
MSL2, MSMP, MST1, MSTO1, MT2A, MTA2, MTA3, MTAP, MTBP, MTCH1, MTERF1, MTERF2, MTERF4, MTF2, MTFR2, MTG2, MTHFD1L, MTHFD2, MTIF2, MTLN, MTMR12, MTMR2, MTMR4, MTOR, MTR,
MTREX, MTRF1L, MTRR, MTSS1, MTTP, MTUS1, MTX2, MUC21, MUTYH, MVB12A, MVB12B, MVP, MX1, MXD1, MXD4, MXI1, MXRA7, MXRA8, MYADM, MYBBP1A, MYBL1, MYBL2, MYBPC1, MYC, MYCBP2,
MYCN, MYD88, MYDGF, MYEOV, MYG1, MYH10, MYH9, MYL6, MYLIP, MYO10, MYO15A, MYO15B, MYO18A, MYO19, MYO1B, MYO1C, MYO5B, MYO9B, MYOM1, MYOM3, MYORG, MZT2A, MZT2B, N4BP1, N4BP2L1
